CYP2U1 (Homo sapiens): relations recorded in curated interaction databases

CYP2U1 interacts with BMI1 (IntAct) [PMID 34316702]; INS (BioGRID) [PMID 32457219]; LGR4 (BioGRID) [PMID 33961781]; MYC (IntAct) [PMID 21150319].